# Mouse Motor Cortex-cross-species cluster-Sst+ GABAergic Neuron 7

Organism: Mus musculus
Source: Enrichr library Azimuth 2023
Set type: marker genes of a cell type
Resource: https://azimuth.hubmapconsortium.org/

Genes (9):
- Arpp21 (cyclic AMP-regulated phosphoprotein, 21)
- Cdh9 (cadherin 9)
- Corin (corin, serine peptidase)
- Cort (cortistatin)
- Gm36251 (predicted gene, 36251)
- Lingo2 (leucine rich repeat and Ig domain containing 2)
- Ncam2 (neural cell adhesion molecule 2)
- Nxph2 (neurexophilin 2)
- Sst (somatostatin)
